positive regulation of pathway-restricted SMAD protein phosphorylation (GO:0010862)
Rattus norvegicus, miEAA, GO Annotations indirect mature

microRNAs (14):
rno-miR-130a-3p rno-miR-146a-5p rno-miR-200a-3p rno-miR-208a-3p rno-miR-27a-5p rno-miR-290 rno-miR-29a-3p rno-miR-30a-5p rno-miR-30b-5p rno-miR-30c-5p rno-miR-30e-5p rno-miR-382-5p rno-miR-494-3p rno-miR-99a-5p
